GO term: nuclear RNA surveillance
Species: Gallus gallus
Database: Gene Ontology annotations
Description: A process that identifies and degrades defective or aberrant RNAs within the nucleus.
Identifier: GO:0071027
Synonyms: nuclear aberrant RNA catabolic process; nuclear RNA quality control
Parent terms: is a RNA surveillance
Child terms with annotated genes: nuclear mRNA surveillance (11); nuclear polyadenylation-dependent rRNA catabolic process (5); nuclear polyadenylation-dependent snoRNA catabolic process (2); nuclear polyadenylation-dependent snRNA catabolic process (2); TRAMP-dependent tRNA surveillance pathway (5); nuclear polyadenylation-dependent CUT catabolic process (2); antisense RNA transcript catabolic process (1); RNA polymerase II transcription initiation surveillance (16)
Aspect: biological process
Evidence codes: IEA electronic annotation; ISS sequence or structural similarity

Genes annotated directly (2):
- WDR82 (WD repeat domain 82): involved in, IEA; ISS
- ZC3H4 (zinc finger CCCH-type containing 4): involved in, IEA

Further genes annotated to more specific terms (29):
DIS3, EXOSC10, EXOSC2, EXOSC3, EXOSC5, EXOSC6, EXOSC8, HNRNPM, INTS1, INTS10, INTS11, INTS12, INTS15, INTS2, INTS3, INTS4, INTS5, INTS6, INTS7, INTS9, MAGOH, MYEF2, PPP2CA, PPP2CB, RBX1,
SWT1, VWA9, XRN1, ZCCHC7
